# abnormally decreased number of myeloid cell

Organism: Xenopus laevis
Source: Xenbase phenotype annotations

The presence of a reduced number of myeloid cell.

Genes whose perturbation gives this phenotype (2):
- spib.L (Spi-B transcription factor L homeolog): morpholino injection PMID:18594023
- spib.S (Spi-B transcription factor S homeolog): morpholino injection PMID:18594023

Identifier: XPO:0131291
Synonyms: Reduced number of myeloid cell
